megalencephalic leukoencephalopathy with subcortical cysts 2A
Homo sapiens, Alliance of Genome Resources disease annotations

A megalencephalic leukoencephalopathy with subcortical cysts characterized by infantile-onset macrocephaly and later onset of motor deterioration, with ataxia and spasticity, seizures, cognitive decline of variable severity, white matter abnormalities, including swelling of the cerebral white matter and subcortical cysts that has material basis in homozygous or compound heterozygous mutation in the HEPACAM gene on chromosome 11q24.

Identifier: DOID:0080318
Synonyms: MLC2A
Parent terms: is a autosomal recessive disease; is a megalencephalic leukoencephalopathy with subcortical cysts
Evidence codes: IAGP association of genotype and phenotype

Associated genes (1):
- HEPACAM (hepatic and glial cell adhesion molecule): implicated, IAGP
